# TG(18:2(9Z,12Z)/20:1(11Z)/20:1(11Z))[iso3]

Organism: Homo sapiens
Source: Harmonizome dataset HMDB Metabolites of Enzymes
Set type: metabolite
Association: protein-metabolite associations by manual literature curation
Measurement: association by literature curation

Genes (30):
CES1 PLIN4 PNLIP MTTP PNPLA3 PNLIPRP1 PNLIPRP3 GPAT3 MOGAT3 PNPLA4 LIPA APOC2 MOGAT2 CPT1B P4HB MGLL LIPF PNPLA2 DGAT1 PLB1 LIPG PNLIPRP2 LIPC MOGAT1 DGAT2
CPT1A LPL CPT2 CEL LIPE

Link: http://www.hmdb.ca/metabolites/HMDB05470
